Set: Vasculitis, Leukocytoclastic, Cutaneous
Species: Homo sapiens
Database: Harmonizome dataset CTD Gene-Disease Associations
Link: http://ctdbase.org/detail.go?type=disease&acc=MESH:D018366
Set type: disease
Association: gene-disease associations by manual literature curation
Measurement: association by literature curation

Genes (692):
TNF CYP3A4 CASP3 IL6 ABCB1 CAT CXCL8 SLC22A2 BAX IL1B BCL2 IFNG CYP2C9 NOS2 CCL2 IL10 RELA SOD2 NFKB1 REN MAPK3 VEGFA NR3C1 HMOX1 MAPK1
FOS MMP2 PTGS2 TP53 CYP1A2 JUN CASP8 FAS TGFB1 EDN1 MPO F3 DDIT3 AKT1 CYP2C19 FASLG ABCB11 IL2 SLC22A7 MMP9 BCL2L1 CDKN1A SERPINE1 PPARG CYP2D6
ICAM1 SLC22A1 UGT1A1 IGF1 MBP ABCG2 ABCC2 AGT ALB MYC EGFR GSK3B ABCC3 ADRB1 KCNH2 FASN NPY NOS3 IL4 GSTP1 APP CTNNB1 EGR1 STAT3 IL5
MAPK14 NPPA CASP9 CCND1 VCAM1 GAD1 INS RB1 CYP1A1 ADRB2 MAPK8 IL1A CASP7 SLC22A6 CCND2 HMGCR IL12B PPARA BDNF SOD1 ADIPOQ ATP1A1 CYCS ABCC4 DNASE1
IRS1 LEP TIMP1 CYP1B1 MAPK9 EIF4EBP1 CDKN1B PARP1 S100A9 COL1A1 DEPP1 GATA3 TIMP2 INHBE CREB1 NR1I2 ABCC1 POMC ODC1 DUSP1 PCNA S1PR1 SLC22A5 TNFSF10 LPL
SCD CXCL10 FADS2 ASNS HSPD1 CFLAR CRH ACTA2 EGF GSTT1 GADD45A ME1 CRP NUPR1 PRLR CSF2 IL12A SLC22A8 CLU GPT ARC GSTM1 MCL1 C1S GPX1
IGF1R MMP3 PPARGC1A ALDH1A1 PLA2G4A CXCL1 CAMK2A PRKCB WIPI1 HSD11B2 SPP1 MYH7 BIRC5 IGFBP3 NPPB KDR BID MAP2K2 CYP3A5 RELN LDLR CCL3 CCN1 PRL CYP2B6
NFKBIA NR1I3 COL3A1 YWHAE TGFB2 HSPA1B GRIN2A PON1 IL18 MMP13 PPP3CA APOE GJA1 SLC2A3 CTSB LCN2 VIM HMGCS1 GNAS SELL COL18A1 GSR ID2 ATM SREBF1
DHFR SERINC3 TJP1 NR0B2 PRKCZ S100A10 ADRB3 EIF4E CXCL2 UQCR11 PHYH HSPA1A HSPB1 GPNMB ATP2A2 BNIP3 NQO1 PRKCE TIMP3 PIP4K2A RPS19 CEBPA EPO THBS1 CDC42
PTGS1 GRIK2 ADM CYBA RAC1 DPP4 CCNG1 APOOL ABHD14B TBX21 HSPA5 ADH4 GNAI2 KDELR2 KRT8 GEM FSHB ATF3 ENC1 CPN1 GAMT DUSP10 CYP2E1 HSPA8 SLC22A4
KLF4 BAK1 FOXO1 CD36 MYBL2 ALPL G6PD RTN4 CRYAB ATF5 PCK1 CHGA SLC12A3 UGT2B17 HPGD LMNA FGF2 CNOT7 CD151 LAMC2 PPP2R2A PPM1A RHOB UGT1A6 SLC16A1
TAGLN C3 FOSB PGD CASP12 MTHFR MMUT ABHD2 CTSL DDIT4 STAR MDM2 NAT2 IL1R1 CTSD SLC3A2 EGR2 SFXN1 GZMA IFI44 SST IGFBP5 AIFM1 CDH1 SPARC
PDGFA ACSS2 SLC46A1 PPARD POU2F1 CRIP1 ABCC6 ANXA4 CASP2 PLA1A ACSL6 NFX1 PHF1 HERPUD1 NGFR RAN RAD50 PDGFB ARG1 NOS1 TNFSF11 CPSF6 RRAS2 S100A8 CA2
CCNA2 PGRMC1 SERPINC1 FOSL2 PLG HTR2A APAF1 PPP1R1B SLCO2A1 F8 DCXR RPL13 ANXA2 BBC3 GCLM NR1D1 PIGA ENPP1 NFE2L2 CAMK4 ACACA PRKCA MARCKS ERN1 BMP2K
SLC25A21 IFITM1 CFI FMO2 FN1 BCL2L11 SLC22A3 SCNN1A HPRT1 JAK1 PPL SOCS5 MAP2K1 MKI67 CCND3 NUMBL PPAN MMP1 SLC35A4 SOCS7 UGT1A9 EGFL6 VLDLR SERPINB2 TMEM97
SRM ST6GAL1 CCNG2 TNC EDNRB TNRC6A SRSF1 CALB1 PLAT H2AX UGT1A3 GRIA2 BAD HIF1A DRD1 CSK SERPING1 ANGEL2 CST7 TLR4 SRPRB WDR26 S100A4 S100A6 PTPRC
STAT1 PDE4B UGT1A10 ADORA2A BTG1 AQP2 NDUFS5 EPS8L2 SDHC ASAH1 CSNK2A1 SGK1 PLIN2 IL3 TEK STAT6 PHKB GNAT1 HMGN1 ENO1 XBP1 NAT1 MGP MFGE8 E2F1
ERBB2 LSS DNAJB9 UGT1A8 ALAS2 FGA MSMO1 LGALS1 IGFBP1 XIAP DPYD MUC1 PNPLA2 GRIN3B THRA ACOT4 PPP1R1A CPT1A PGAM1 ATP6AP2 FMO1 CD44 SLCO2B1 BIK DNAJC6
HMGB1 F2R CDK4 GPLD1 TAC1 FKBP5 NR4A2 MYH6 ETS2 SLC12A1 NUDT4 DBT MAG OAT RPS6KB1 POR CYP2C8 POU5F1 FKBP1B FOXP3 UFD1 TMED2 AVP FAAH MCM7
NT5E SLC25A3 UBE2D2 CASP1 SPPL2A NFKBIZ KLF6 RBL2 LCAT GFAP ISG15 ACOT1 C1QBP PPM1B C1R F2 GATA4 ADA SELP NEU2 ADCY5 ATP5F1E ATP5F1D ARRB1 PRKD3
ARHGEF7 KCNK1 DMAC2L CDK6 ERRFI1 CCNB1 PDGFRB CST3 CHAC1 PROC VWF GBP1 ARID1A GAB1 VGF CALR TUBB KLHL28 MRPL2 CUBN CLIC1 STIP1 EPHX1 LIPC FBP1
RGS2 CDK2 GRIA1 CHRNA4 BCL6 SMAD7 CASP6 ABCA1 ASL RASGRP1 IFIH1 PCTP RAD51 PENK MAP3K1 FADS1 CD83 TEX261 SLC38A5 MOG ITGB1 NTF3 H6PD UCP1 CALCA
TNFRSF1A PTK2 PDIA6 NFIC CMBL TSHR MAP4K4 PCSK6 CHL1 PTHLH WTAP UNC119 TRAFD1 MFNG ALDOC ESR1 KNG1 ANXA5 SLC20A1 NFKBIE CHUK ARHGDIB GCLC HAVCR1 GADD45B
MMP8 SLC22A12 CCNL1 ENPEP SLC2A1 TG DLAT CCT3 HRK CSAD PIK3R3 PGM1 SHMT2 HIGD1A TMEFF1 ECE2 TGFBR1 CALM1 KRT7 PC LSP1 GLDC GJB1 PKLR SERPINH1
GRN DNMT1 ANGPTL4 JUNB RPL26 C2CD2 SRR TTL ASPA STAT2 VDAC1 CSF1 HTR2C GAPDH CCL5 CX3CL1 SULT1A1 LTF GDF15 PRKAA1 PXN EIF4A2 ISYNA1 PRKACB NR3C2
SLC7A5 PLCL1 VPS13B SLC17A8 COPG1 GOT2 IRF9 RAMP1 SLC2A4 GPX3 CHEK2 PIK3CA EIF2AK2 TPI1 RYR2 IER5 H3-3B IFIT2 CYP19A1 DHCR24 UNG SERPINA1 PLSCR1 GAD2 REST
MAP1A SH3BGRL3 ABCB9 BET1L NAA38 CEBPB OLFM3 TCF19 USP2 ADK RAB6A CLINT1 AHR EHHADH CAMK2D SLC16A6 HNF4A PRKAA2 AHCY TFF3 PAICS GCG ELOVL6 AKR7A3 CREM
CYP2C18 DAPK2 MYADM FZR1 DNAJC5 ADNP TMBIM1 RNF145 HPCAL4 EPC1 G0S2 HGF ITGB5 PRR18 MAPT CHEK1 ATF2
